protein dimerization activity
Drosophila melanogaster, Gene Ontology annotations

The formation of a protein dimer, a macromolecular structure consists of two noncovalently associated identical or nonidentical subunits.

Identifier: GO:0046983
Parent terms: is a protein binding
Child terms with annotated genes: protein homodimerization activity (103); protein heterodimerization activity (202)
Aspect: molecular function
Evidence codes: IEA electronic annotation

Genes annotated directly: enables, IEA (74):
- ac (achaete)
- AIF (Apoptosis inducing factor)
- amos (absent MD neurons and olfactory sensilla)
- ase (asense)
- ato (atonal)
- bigmax (bigmax)
- bs (blistered)
- cato (cousin of atonal)
- CG10353 (uncharacterized protein)
- CG13775 (uncharacterized protein)
- CG33557 (uncharacterized protein)
- CG6938 (uncharacterized protein)
- Clk (Clock)
- crp (cropped)
- cwo (clockwork orange)
- cyc (cycle)
- da (daughterless)
- dimm (dimmed)
- dpn (deadpan)
- dysf (dysfusion)
- E(spl)m3-HLH (Enhancer of split m3, helix-loop-helix)
- E(spl)m5-HLH (Enhancer of split m5, helix-loop-helix)
- E(spl)m7-HLH (Enhancer of split m7, helix-loop-helix)
- E(spl)m8-HLH (Enhancer of split m8, helix-loop-helix)
- E(spl)mbeta-HLH (Enhancer of split mbeta, helix-loop-helix)
- E(spl)mdelta-HLH (Enhancer of split mdelta, helix-loop-helix)
- E(spl)mgamma-HLH (Enhancer of split mgamma, helix-loop-helix)
- E2f1 (E2F transcription factor 1)
- emc (extra macrochaetae)
- Fer1 (48 related 1)
- Fer2 (48 related 2)
- Fer3 (48 related 3)
- gce (germ cell-expressed bHLH-PAS)
- Hand (hand)
- Hesr (HES-related)
- Hey (Hairy/E(spl)-related with YRPW motif)
- HIP (Hsc/Hsp70-interacting protein)
- HIP-R (Hsc/Hsp70-interacting protein related)
- HLH3B (Helix loop helix protein 3B)
- HLH4C (Helix loop helix protein 4C)
- HLH54F (HLH54F)
- hry (hairy)
- l(1)sc (lethal of scute)
- Max (Max)
- Mef2 (Myocyte enhancer factor 2)
- Met (Methoprene-tolerant)
- Mitf (mitf)
- Mnt (Mnt)
- Mondo (mondo)
- Myc (Myc)
- nau (nautilus)
- net (net)
- Oli (Olig family)
- Polr1C (RNA polymerase I and III subunit C)
- Polr1D (RNA polymerase I and III subunit D)
- Polr2C (RNA polymerase II subunit C)
- Polr2J (RNA polymerase II subunit J)
- RagC-D (Ras-related GTP binding C/D)
- sage (salivary gland-expressed bHLH)
- sc (scute)
- Sidpn (similar to Deadpan)
- sim (single-minded)
- sima (similar)
- slmb (supernumerary limbs)
- SREBP (Sterol regulatory element binding protein)
- ss (spineless)
- subdued (subdued)
- tai (taiman)
- tap (target of Poxn)
- tgo (tango)
- trh (trachealess)
- twi (twist)
- tx (taxi)
- Usf (Usf)

Further genes annotated to more specific terms (263):
Sin3A, Task6, His3:CG33854, His3:CG33860, Septin2, His2A:CG33841, 14-3-3zeta, Taf11, Gpdh2, His2B:CG33872, His3:CG33851, Fic, His3:CG33809, Ten-a, Tpi, lolal, Gsc, rau, His2A:CG33859, His3:CG33803, Lac, His2A:CG33814, His3:CG33815, His2B:CG33906, C1GalTA,
Shrm, His2B:CG33898, His2B:CG33874, Mhc, His4:CG33907, slpr, Syx5, exu, Scr, Orc6, cpb, Liprin-beta, trp, ttk, pnr, Cp190, His2A:CG33808, Taf4, mew, Taf9, Ten-m, oc, His4:CG33909, His2B:CG33888, dpp,
His3:CG33842, His2A:CG33823, wek, Gpdh1, inc, Pburs, His2B:CG33902, maf-S, otk2, Liprin-gamma, His2A:CG33853, rdx, GABA-B-R1, His2A:CG31618, His4:CG33879, usp, nht, Ibf1, Nadk2, His3.3B, His2B:CG33886, Jra, ItgaPS4, His2B:CG33900, Trxr1,
Blos2, His2A:CG33838, smo, Pph13, REPTOR, His4r, Orco, cpa, GABA-B-R2, Nf-YB, se, wbl, His2B:CG33868, Gyc89Db, His4:CG33891, dre4, His2A:CG33817, Itgbn, His3:CG33857, His4:CG33901, Hr38, His2A:CG33820, Taf12L, FoxP, His2B:CG33896,
cid, His2B:CG33878, His4:CG33869, His4:CG31611, Ggamma30A, Dronc, svp, EcR, mei-9, mia, His4:CG33881, step, Task7, His2Av, His4:CG33895, Taf3, lab, SMC1, CtBP, Gyc88E, His3.3A, dome, grim, byn, if,
Adh, SMC3, 14-3-3epsilon, His3:CG33827, ihog, Chrac-14, psq, Clamp, His4:CG33887, scw, His4:CG33873, His3:CG33866, RagA-B, CG42259, His2B:CG17949, APP-BP1, pnut, His2A:CG33844, PolE4, CadN, IPIP, His2B:CG33910, otk, His3:CG33824, His4:CG33871,
Hml, Septin1, mirr, His3:CG33839, Glyp, Gal, His2A:CG33829, His3:CG33836, Spt7, trsn, Ercc1, gbb, His2B:CG33884, kay, Ork1, ACOX1, dsx, spt4, Trl, Atf-2, fu, His3:CG33863, Dlc90F, His2B:CG33894, His2A:CG33856,
His3:CG33818, exd, GckIII, Psn, His3:CG33821, Taf8, REPTOR-BP, Roe1, His3:CG33830, CG11263, Nf-YC, shg, Saf6, His2B:CG33882, His4:CG33877, mys, His2B:CG33892, Khc-73, mod(mdg4), rpr, His4:CG33885, SMC2, His2A:CG33826, Lam, His2B:CG33908,
His2A:CG33850, Trmt112, His3:CG33812, Spt5, Spt3, ci, trpl, ncd, His2B:CG33880, bun, trx, His3:CG33845, His2A:CG33862, His3:CG33806, NC2alpha, Coprox, His4:CG33897, Sos, bru3, NC2beta, His4:CG33889, His4:CG33883, His3:CG31613, robo2, CG43980,
ctp, Taf13, His3:CG33833, cnc, His4:CG33875, His2B:CG33876, Gbeta76C, hth, ItgaPS5, Syt1, His3:CG33848, Gpdh3, Chrac-16, His2B:CG33890, His2A:CG33865, CG13202, His4:CG33905, Ace, grh, His4:CG33903, corto, et, scb, Burs, Cad74A,
His2B:CG33904, His2A:CG33847, Taf6, Taf12, Madm, His4:CG33893, Ssrp, spz, His4:CG33899, His2A:CG33832, CG6654, His2B:CG33870, His2A:CG33835
